Organism: Homo sapiens
Source: ChEA3 tissue library, cervix
Content: genes co-expressed with the factor in samples of this tissue

Co-expressed genes (300):
SNX18P24, RP11-3M1.3, AC171558.3, TAAR1, RP11-748H22.2, RP11-666A1.4, RP11-432M8.9, AC009238.8, TREML5P, C1DP2, ZSWIM5P2, RP11-138H8.4, CCNQP3, PSMD10P3, HMGB3P27, IRX1P1, CYCSP22, RP11-340I6.5, RPS12P24, RP11-463C14.1, DEFB4A, CDC27P3, ATP5F1AP1, RP11-457D20.1, FAM220BP,
RP11-321E2.7, UBE2HP1, RP11-2L13.1, OR13D1, RP11-321E2.9, AC093166.2, CTD-2014B16.1, PRELID3BP1, RP11-24C14.1, TRIM64EP, KRT27, RBM43P1, NUCKS1P1, GS1-345D13.1, HAUS4P1, RP11-642E20.2, CTD-2525I3.8, EEF1A1P20, RP11-698E18.1, RP3-369A17.2, AC005229.7, CTD-2085J24.5, SDCBPP3, RP11-787D11.1, RP11-1H8.6,
AC114755.7, RP11-589N15.1, RP11-453D16.2, PDZPH1P, TMEM161BP1, CUL1P1, KLK9, AC125238.3, AC006116.14, RP11-206P5.1, RPS16P8, AC016831.5, PSMC1P6, RP11-1236K1.8, MRPL50P2, RP11-122C5.2, RP11-10L12.1, RP11-200A13.2, RPL36AP55, RPSAP23, RP11-349F21.1, RPS4XP4, AL672296.1, TRBV29OR9-2, PAICSP3,
CH507-236L23.5, RP11-149F8.3, RP11-402P6.2, OR13Z1P, CTD-2350C19.5, RP11-33I11.3, RPL21P54, BX255923.2, CCT6P4, NBPF22P, RPL7L1P13, AC003682.17, RP11-212J19.1, RP13-88F20.1, RP11-259G18.3, AP000860.2, PSMC1P8, RANP2, TENT5D, VN1R20P, LTV1P1, AC055733.1, S100A11P1, RP11-290L1.7, AP000593.5,
BANF1P4, RPS24P1, FABP3P2, HAND1, PAGE3, RP11-812E19.5, IGHVII-78-1, MTND2P39, REREP1Y, RP11-651H2.1, TXNL1P1, OR13D2P, RPL17P1, BRD7P6, RP11-19P22.7, RP11-37J13.1, CCDC182, AC012306.2, RP11-292K15.1, HMGN2P22, RP11-479A21.1, OR1S2, RP5-1051D14.2, MTND4P31, RP11-336N8.1,
FGFR1OP2P1, RPSAP34, RP11-856M7.8, RP1-232L22__B.1, CTD-3162L10.5, SEPTIN14P17, OR7E136P, CTD-2122P11.1, IGKV1OR-3, AZGP1P1, LSM3P3, MTND4LP3, RP11-734C14.2, RP4-614C10.1, SUCLG2P2, AC005722.4, RP1-288M22.1, RP11-136I13.1, AC013467.1, SEPHS1P4, AC009963.4, SLC9A3P1, NAT2, RP11-404E12.1, EEF1B2P4,
TRBV26OR9-2, BUB3P1, PCNAP4, RP11-103C3.2, TRMT112P4, TFAMP2, CTD-3233P19.8, CTD-2535L24.2, RP1-144C9.2, RP11-1012A1.10, RP11-583F24.6, RP11-959F10.5, RP11-16L9.1, RPL23AP41, GARIN1B, MTCO3P23, SLC24A5, RP11-393N4.1, RPS26P5, GNAI2P1, RP11-555H23.1, ZFAND6P1, RP11-261C10.8, CH17-164J11.1, RP11-323I14__A.1,
RP11-572P18.2, ARF1P3, NENFP2, HMGN1P30, MTND4LP12, RP11-151M7.1, LL22NC03-80A10.11, POTEJ, CYP2C19, LRIT2, RP11-321E2.2, CTB-60B18.23, MPPE1P1, RP11-146E23.2, RP11-810O3.2, SMIM23, MYL7, CTD-2028E8.1, LRRC10B, RP11-393N21.1, RP11-247C2.1, TRAV26-1, AC006509.4, PGLYRP2, RP11-354B3.1,
PRPF38AP1, RP1-273G13.2, CXADRP2, CTXN3, RPL12P24, TUBB4BP5, FRG1KP, IL36B, SLC45A2, VCX3A, RP3-422G23.4, RP11-1348G14.7, AC010967.1, SPRR4, KRTAP3-2, RP3-468K18.7, CIR1P2, RP11-60C6.3, PIGPP4, RP3-522P13.2, CLEC18C, UMODL1, RP11-740C1.2, PRSS1, PAICSP2,
CH17-39B16.5, AC108868.3, SHISAL2B, AC007618.3, ZNF204P, AC005740.3, MTNR1B, HMGN2P23, AC115115.4, AK4P4, DUX4L9, HSD3BP1, HMGB1P28, RP11-544H14.1, RP11-379K17.5, RP11-829H16.1, OR13Z2P, LRRC37A13P, RP11-59O2.1, RP11-54J7.2, RP11-402D21.3, IGKV1OR9-2, CTD-2282P23.1, CTD-2244C20.1, RPL23AP85,
RP11-42O15.2, RP11-49I11.3, OR1J4, RP11-185N2.1, AC011998.4, NCAPGP2, ABC8-43014700C16.1, RP11-972L6.2, RP11-162I7.2, HNRNPDP1, TAFA3, SEPHS1P6, HNRNPCP10, ROPN1, CTD-2538G9.3, RP3-382I10.2, NMBR, RP11-432M8.16, COX5AP2, RP11-26C10.1, RP11-529O20.2, SMARCE1P5, RP11-402P6.6, RP4-576H24.5, XXBAC-BPG299F13.16,
RP11-627D16.2, PTTG3P, CTD-2315A10.2, RANP5, CTB-60B18.17, CD164L2, AC115283.1, AP000295.9, RP11-718B12.1, IFNWP9, GAPDHP20, RPL7P22, SLC10A5P1, OSTCP4, CH507-254M2.4, CTD-2561J22.3, ARL14EPL, RP11-19P22.2, CRIP1P2, NF1P12, RP11-613H2.3, CLCN1, RP11-545A16.3, RP11-467I20.3, RPL39P18

Transcription factor: VSX2 (visual system homeobox 2)
